Organism: Homo sapiens
Source: ChEA3 tissue library, innate immunity
Content: genes co-expressed with the factor in samples of this tissue

Co-expressed genes (300):
CDC42EP4 BAALC CSRP2 FJX1 NXN SAMD4A AMOTL2 SEMA3A GRB10 RAB12 PRSS23 TNFAIP1 FZD6 HDIP1 ARMCX1 NEDD4L TANC1 UNC5C LRFN5 KHDRBS3 UBXN2A RUSC1 CKB SLC37A3 MAP4K5
RASSF8 BOC FXYD6 TIPRL USP42 FNDC4 PEX5 NECTIN3 MDGA1 MACROH2A2 RNF144A BASP1 MAP4K4 ABHD17C NAV2 GABBR1 FERMT2 B4GALT4 UBE2H ALDH7A1 SRGAP3 GNG4 GPR161 GLIS3 FAXC
LHFPL6 ELFN1 FAM177A1 LAMA5 VAV2 HECW2 MTMR9 AIDA CSRNP2 AMIGO2 GAREM1 EPB41L5 RGMA MTURN CACHD1 KRAS RIMKLB NRXN2 LRP11 CPXM1 TUBB2A TJP1 FMR1 JAM2 CPNE8
VIM GLI3 SSTR2 KCTD3 CLIP2 RCN1 RP5-1187M17.10 ZDHHC9 DAB2IP NFIX WLS MN1 PPP2CB GPRIN1 ARHGAP21 C22orf23 SSB UST LARP6 HSPA12A CDH4 DNAJC6 EHBP1 SLC22A23 PRKAR1B
PTPRA PTP4A1 SMARCA1 MAP3K10 CAMTA1 LRIG1 GPR37 SRSF12 PAM SKIDA1 SLC8A3 NFATC4 ST8SIA1 NACAD OSR2 CADM1 MEX3A PARD3 ATCAY TMEM263 FMN2 SALL2 MAGI2 IL17RD SOX2
LMX1B NLGN2 CDH13 BMP7 ADGRB2 CPEB2 CHRNB2 TRIM36 GPBP1 ZNF423 DPYSL5 CACNG4 DPYSL4 RND2 ITGB8 NFASC FRRS1L DDIT4 SCHIP1 SGCE TENM4 DCLK2 GRIK5 PTPRZ1 SMARCA5
DLG5 CLIP3 TSPAN6 STK39 PGAP1 PAX3 GFPT2 MAP3K9 B4GALNT4 SV2A LRRC4B GPC2 CAV2 NOVA1 B3GAT1 DPP10 ARNT2 LRP4 POU3F3 PLS3 LYPD1 CACNG7 GLI2 PLXNA2 TMEM108
SEMA5B FGF1 MAGI3 SBK1 NKAIN1 KIAA1549 RAB6B SENP2 PCDHGB6 ZNF532 EFNB2 ADGRL2 ZIC4 CNTFR PARD3B SEMA6A SOX9 CA13 TSPAN11 RFTN2 NOVA2 MARCKS MCC PREX2 MID1
ZNF853 MAGI1 CRMP1 PTPRF FGFR1 AKT3 WASL DDAH1 SORBS2 ATP1A3 PTPRD NADK2 ZIC1 LAMB2 PALM EFNB3 AUTS2 IGDCC4 MIR1915HG KIAA1549L GBX2 PIK3R3 ARK2C SLC6A8 VANGL2
NRCAM ARHGEF25 PDZRN3 AK4 LAMA2 GPM6A MCF2L SORBS1 WNT3 PLEKHA4 SCN3B MAPK10 MVB12B SLC35F1 RALYL RFX4 ST8SIA2 TUBB2B PLAT CDH6 CHRDL1 ANK2 CORO2B MARK1 NYAP1
SNCAIP DBN1 PFKM CACNG8 FAM171A1 TMEM132C GRIA1 SYT13 DAB1 MEGF10 PCDHB2 ADCY5 GPR173 ROBO1 SEMA6D GNAI1 DDR1 ZNF326 IFT81 CNN3 TMEM200C POU3F2 FAM171B PSIP1 PNMA2
TTC9 LRRN3 MAST1 CTNND2 SEPTIN3 CRB2 DNMT3B FZD7 NLGN4X KIF1A NLGN3 CHN1 SLC22A17 DZIP1 FZD3 DISP3 MYH10 APC2 DKK3 MAGED4 MAPK8IP1 GOLGA2P7 RCOR2 DUSP8 FBXL7

Transcription factor: TCF7L1 (transcription factor 7 like 1)
